Organism: Mus musculus
Source: Mouse Genome Informatics, Mammalian Phenotype annotations of single-gene genotypes

Genes whose perturbation gives this phenotype (15):
- Bnc2 (basonuclin zinc finger protein 2): Bnc2<Gt(pU21)18Imeg>/Bnc2<Gt(pU21)18Imeg> PMID:19706529
- Cacna1s (calcium channel, voltage-dependent, L type, alpha 1S subunit): Cacna1s<mdg>/Cacna1s<mdg> PMID:14300095
- Cilk1 (ciliogenesis associated kinase 1): Cilk1<tm1a(KOMP)Mbp>/Cilk1<tm1a(KOMP)Mbp> PMID:24853502
- Dpp9 (dipeptidylpeptidase 9): Dpp9<tm1.1Npa>/Dpp9<tm1.1Npa> PMID:28887018
- Ehbp1l1 (EH domain binding protein 1-like 1): Ehbp1l1<tm1a(EUCOMM)Wtsi>/Ehbp1l1<tm1a(EUCOMM)Wtsi>
- Ift27 (intraflagellar transport 27): Ift27<tm1b(EUCOMM)Hmgu>/Ift27<tm1b(EUCOMM)Hmgu> PMID:25446516
- Met (met proto-oncogene, receptor tyrosine kinase): Met<tm1Cbm>/Met<tm1Cbm> PMID:7651534
- Rpgrip1l (Rpgrip1-like): Rpgrip1l<tm1a(EUCOMM)Wtsi>/Rpgrip1l<tm1a(EUCOMM)Wtsi>
- Rspo2 (R-spondin 2): Rspo2<tm1Nuv>/Rspo2<tm1Nuv> PMID:21237142
- Satb2 (special AT-rich sequence binding protein 2): Satb2<tm1(cre)Vit>/Satb2<tm1(cre)Vit> PMID:16960803; Satb2<tm1Rug>/Satb2<tm1Rug> PMID:16751105
- sho (shorthead): sho/sho PMID:13893330
- Six1 (sine oculis-related homeobox 1): Six1<tm1Mair>/Six1<tm1Mair> PMID:12668636; Six1<tm1Mair>/Six1<tm1Mair> PMID:12834866
- Tgfbr3 (transforming growth factor, beta receptor III): Tgfbr3<tm1.1Jba>/Tgfbr3<tm1.1Jba> PMID:25382630
- Tmem107 (transmembrane protein 107): Tmem107<tm1Lex>/Tmem107<tm1Lex> PMID:28954202
- Wnt5a (WNT family member 5A): Wnt5a<tm1Amc>/Wnt5a<tm1Amc> PMID:10021340

Further genes annotated to more specific terms (8):
- Crkl (Crk like proto-oncogene, adaptor protein)
- Dyrk2 (dual-specificity tyrosine phosphorylation regulated kinase 2)
- Ednra (endothelin receptor type A)
- Gata3 (GATA binding protein 3)
- Hand2 (heart and neural crest derivatives expressed 2)
- Hhat (hedgehog acyltransferase)
- Morc2a (microrchidia 2A)
- Psph (phosphoserine phosphatase)

Phenotype: decreased tongue size
reduced size of the mobile mass of muscular tissue and surrounding epithelial tissue occupying the cavity of the mouth and forming part of the floor
Identifier: MP:0009907
Synonyms: microglossia; reduced tongue size; small tongue
Parent terms: is a abnormal tongue morphology
Child terms with annotated genes: tongue hypoplasia (8)
